Set: water transport
Species: Homo sapiens
Database: Harmonizome dataset GO Biological Process Annotations 2015
Description: The directed movement of water (H2O) into, out of or within a cell, or between cells, by means of some agent such as a transporter or pore. (Gene Ontology, GO_0006833)
Link: http://amigo.geneontology.org/amigo/term/GO:0006833
Set type: biological process

Genes (40):
- ADCY1 (adenylate cyclase 1)
- ADCY2 (adenylate cyclase 2)
- ADCY3 (adenylate cyclase 3)
- ADCY4 (adenylate cyclase 4)
- ADCY5 (adenylate cyclase 5)
- ADCY6 (adenylate cyclase 6)
- ADCY7 (adenylate cyclase 7)
- ADCY8 (adenylate cyclase 8)
- ADCY9 (adenylate cyclase 9)
- AQP1 (aquaporin 1 (Colton blood group))
- AQP10 (aquaporin 10)
- AQP11 (aquaporin 11)
- AQP2 (aquaporin 2)
- AQP3 (aquaporin 3 (Gill blood group))
- AQP4 (aquaporin 4)
- AQP5 (aquaporin 5)
- AQP6 (aquaporin 6)
- AQP7 (aquaporin 7)
- AQP8 (aquaporin 8)
- AQP9 (aquaporin 9)
- AVP (arginine vasopressin)
- AVPR2 (arginine vasopressin receptor 2)
- CFTR (CF transmembrane conductance regulator)
- HAS2 (hyaluronan synthase 2)
- HYAL2 (hyaluronidase 2)
- MIP (major intrinsic protein of lens fiber)
- MYO5B (myosin VB)
- NHERF4 (NHERF family PDZ scaffold protein 4)
- PDPN (podoplanin)
- PRKACA (protein kinase cAMP-activated catalytic subunit alpha)
- PRKACB (protein kinase cAMP-activated catalytic subunit beta)
- PRKACG (protein kinase cAMP-activated catalytic subunit gamma)
- PRKAR1A (protein kinase cAMP-dependent type I regulatory subunit alpha)
- PRKAR1B (protein kinase cAMP-dependent type I regulatory subunit beta)
- PRKAR2A (protein kinase cAMP-dependent type II regulatory subunit alpha)
- PRKAR2B (protein kinase cAMP-dependent type II regulatory subunit beta)
- RAB11A (RAB11A, member RAS oncogene family)
- RAB11FIP2 (RAB11 family interacting protein 2)
- SLC14A1 (solute carrier family 14 member 1 (Kidd blood group))
- UPK3A (uroplakin 3A)
